Poly(amidoamine)
Homo sapiens, Harmonizome dataset CTD Gene-Chemical Interactions

A polymer composed of amino (-NH2) and amido (-C(=O)NH-) units. (Chemical Entities of Biological Interest Ontology, CHEBI_53199)

Link: http://ctdbase.org/detail.go?type=chem&acc=C531249
Set type: chemical
Association: gene-chemical associations by manual literature curation
Measurement: association by literature curation

Genes (7):
BCL2, BAX, CYCS, CASP9, CASP3, IL6, TNF
